Organism: Homo sapiens
Source: MSigDB 2026.2.Hs, Human Phenotype Ontology

Members (42):
- ALDOB (aldolase, fructose-bisphosphate B)
- ANKH (ANKH inorganic pyrophosphate transport regulator)
- AP2S1 (adaptor related protein complex 2 subunit sigma 1)
- CACNA1S (calcium voltage-gated channel subunit alpha1 S)
- CASR (calcium sensing receptor)
- CDC73 (cell division cycle 73)
- CLCN5 (Cl-/H+ antiporter 5)
- CLCN7 (Cl-/H+ antiporter 7)
- COL4A3 (collagen type IV alpha 3 chain)
- CTNS (cystinosin, lysosomal cystine transporter)
- CYP27B1 (cytochrome P450 family 27 subfamily B member 1)
- CYP2R1 (cytochrome P450 family 2 subfamily R member 1)
- CYP3A4 (cytochrome P450 family 3 subfamily A member 4)
- DMP1 (dentin matrix acidic phosphoprotein 1)
- EHHADH (enoyl-CoA hydratase and 3-hydroxyacyl CoA dehydrogenase)
- ENPP1 (ectonucleotide pyrophosphatase/phosphodiesterase 1)
- FAM20C (FAM20C golgi associated secretory pathway kinase)
- FBXO22 (F-box protein 22)
- FGF23 (fibroblast growth factor 23)
- GABRA3 (gamma-aminobutyric acid type A receptor subunit alpha3)
- GATM (glycine amidinotransferase)
- GCM2 (GCM transcription factor 2)
- GNAS (GNAS complex locus)
- HMGCS2 (3-hydroxy-3-methylglutaryl-CoA synthase 2)
- HNF4A (hepatocyte nuclear factor 4 alpha)
- INPPL1 (inositol polyphosphate phosphatase like 1)
- KCNJ18 (potassium inwardly rectifying channel subfamily J member 18)
- MEN1 (menin 1)
- NDUFAF6 (NADH:ubiquinone oxidoreductase complex assembly factor 6)
- NHERF1 (NHERF family PDZ scaffold protein 1)
- OCRL (OCRL inositol polyphosphate-5-phosphatase)
- OSTM1 (osteoclastogenesis associated transmembrane protein 1)
- PHEX (phosphate regulating endopeptidase X-linked)
- POLRMT (RNA polymerase mitochondrial)
- PTH1R (parathyroid hormone 1 receptor)
- SLC2A2 (solute carrier family 2 member 2)
- SLC34A1 (solute carrier family 34 member 1)
- SLC34A3 (solute carrier family 34 member 3)
- SNX10 (sorting nexin 10)
- TCIRG1 (T cell immune regulator 1, ATPase H+ transporting V0 subunit a3)
- TNFSF11 (TNF superfamily member 11)
- VDR (vitamin D receptor)

Gene set: HP_HYPOPHOSPHATEMIA
Hypophosphatemia. The concentration of phosphate ion in the blood circulation is below the lower limit of normal. []
Exact source: HP:0002148
